# 9q33.3q34.11 microdeletion syndrome ORPHA:495818

Organism: Homo sapiens
Source: Enrichr library Orphanet Augmented 2021
Set type: genes associated with a disease
Resource: http://www.orphadata.org/

Genes (102):
MAPK8IP2, MAPK8IP1, MPP3, FAM131C, TEAD1, OBSL1, ARFGEF3, MEIS3, KCNIP3, ZIC2, PPM1E, STXBP1, KIAA1549, CSPG5, MAP1B, ADCY1, FOXRED2, ADGRB2, DLG5, ABCG4, NDRG4, AGAP1, MSI1, CAP2, MGAT5B,
TUBB3, C1QL1, EFNB3, CAMK2N2, ABI2, ARNT2, EEF1A2, NKAIN1, CDON, NOS1AP, SRRM3, PTPRS, AIF1L, EFR3B, SLC4A3, ASIC1, CDR2L, GTF2IRD1, HS6ST3, LMX1B, FAM171A2, IL17RD, TENM3, DNM1, SYT3,
CASKIN1, MTCL2, NCKAP1, B4GALNT1, MAPT, PCGF2, PHF21B, HSPA12A, B4GALNT4, LINGO1, SRCIN1, TMEM59L, MAGI1, NCS1, ARHGAP39, REEP2, CDK5R2, KCNQ2, ENAH, MAP2, MPP2, DPYSL5, KIF1A, APLP1, FAXC,
CHD5, SPTBN2, TYRO3, CELSR2, C2CD4C, BRSK2, SEZ6L2, TMEM132A, RIMS4, SYT7, PCLO, LONRF2, PPP2R2C, NLGN2, ADGRL1, SEPTIN3, CBARP, ASPNAT, CERS1, LARP6, CTXN1, ADAM11, PFN2, KCNC1, EPB41L1,
PRR36, RBFOX2
